Gene set: negative regulation of phosphoprotein phosphatase activity
Species: Homo sapiens
Database: Harmonizome dataset GO Biological Process Annotations 2015
Description: Any process that stops or reduces the activity of a phosphoprotein phosphatase. (Gene Ontology, GO_0032515)
Link: http://amigo.geneontology.org/amigo/term/GO:0032515
Set type: biological process

Genes (10):
- CMYA5 (cardiomyopathy associated 5)
- CRY2 (cryptochrome circadian regulator 2)
- FKBP1A (FKBP prolyl isomerase 1A)
- FKBP1B (FKBP prolyl isomerase 1B)
- MASTL (microtubule associated serine/threonine kinase like)
- NCKAP1L (NCK associated protein 1 like)
- PPP1R15A (protein phosphatase 1 regulatory subunit 15A)
- PPP4R4 (protein phosphatase 4 regulatory subunit 4)
- PTPA (protein phosphatase 2 phosphatase activator)
- TIPRL (TOR signaling pathway regulator)
